Curated Gene Ontology annotations of one organism (part 3 of 5)
Evidence codes: EXP inferred from experiment; IC inferred by curator; IDA direct assay; IEP expression pattern; IMP mutant phenotype; IPI physical interaction; ISS sequence or structural similarity; NAS non-traceable author statement; TAS traceable author statement

protein binding (molecular function, GO:0005515)
- NOS1 (Nitric oxide synthase 1): enables, IPI with UniProtKB:H0VD63 (occurs in regular ventricular cardiac myocyte) PMID:18337493
- TGFB1: enables, ISS
- OCP1 (F-box protein OCP1): enables, IPI with UniProtKB:P52285 PMID:24506136
- CRTAP: enables, ISS
- IGF2: enables, IPI with UniProtKB:Q3V140 PMID:11164898
- PPIB: enables, ISS
- CRYZ: enables, IPI with UniProtKB:P02489 PMID:12235146; enables, IPI with UniProtKB:P02511 PMID:12235146
- CACNA1C: enables, IPI with UniProtKB:P20810 PMID:24462690

protein carrier activity (molecular function, GO:0140597)
- PEX5: enables, ISS

protein disulfide isomerase activity (molecular function, GO:0003756)
- QSOX1: enables, ISS

protein heterodimerization activity (molecular function, GO:0046982)
- KCNK9: enables, ISS
- ADRA1A: enables, ISS
- KCNK1: enables, ISS

protein homodimerization activity (molecular function, GO:0042803)
- TGFB2: enables, ISS
- ACTN1: enables, ISS
- SLK: enables, ISS
- APOA1: enables, ISS
- AOX1: enables, ISS
- AOX2: enables, ISS
- NRF1: enables, ISS
- O70160: enables, ISS
- AOX4: enables, ISS

protein phosphatase 2B binding (molecular function, GO:0030346)
- PPP3CB: enables, ISS
- SOD1: enables, ISS

protein serine/threonine kinase activator activity (molecular function, GO:0043539)
- CCND1: enables, ISS

protein serine/threonine kinase activity (molecular function, GO:0004674)
- SLK: enables, ISS
- ILK: NOT enables, ISS

protein-containing complex binding (molecular function, GO:0044877)
- CRIPT: enables, ISS

protein-folding chaperone binding (molecular function, GO:0051087)
- GRN: enables, ISS
- SOD1: enables, ISS

protein-glutamine gamma-glutamyltransferase activity (molecular function, GO:0003810)
- TGM3 (Protein-glutamine gamma-glutamyltransferase E): enables, IDA PMID:9722562
- TGM2 (Protein-glutamine gamma-glutamyltransferase 2): enables, IDA PMID:9722562

protein-macromolecule adaptor activity (molecular function, GO:0030674)
- GAS6: enables, ISS

quinone reductase (NADPH) activity (molecular function, GO:0003960)
- CRYZ: enables, IDA (has input 9,10-phenanthroquinone) PMID:1420281; enables, IDA (has input 1,2-naphthoquinone; has input 9,10-phenanthroquinone) PMID:9154917; enables, ISS

receptor ligand activity (molecular function, GO:0048018)
- IAPP: enables, ISS
- GAS6: enables, ISS

serine-type endopeptidase activity (molecular function, GO:0004252)
- CMA1: enables, ISS

serotonin binding (molecular function, GO:0051378)
- SLC6A4: enables, ISS
- A3RL34: enables, ISS

serotonin:sodium:chloride symporter activity (molecular function, GO:0005335)
- SLC6A4: enables, IMP PMID:8601815

signaling receptor binding (molecular function, GO:0005102)
- TGFB2: enables, ISS
- GAS6: enables, ISS

sodium channel activity (molecular function, GO:0005272)
- SCNN1A: contributes to, ISS
- KCNK1: enables, ISS

sodium ion binding (molecular function, GO:0031402)
- SLC6A4: enables, ISS

sodium ion transmembrane transporter activity (molecular function, GO:0015081)
- Q8VHR7: enables, ISS
- SCNN1A: contributes to, ISS

sphingosine-1-phosphate phosphatase activity (molecular function, GO:0042392)
- PLPP1: enables, ISS

steroid 17-alpha-monooxygenase activity (molecular function, GO:0004508)
- CYP17A1: enables, ISS

steroid Delta-isomerase activity (molecular function, GO:0004769)
- EBP: enables, ISS

steroid binding (molecular function, GO:0005496)
- NR3C1: enables, ISS

steroid hormone binding (molecular function, GO:1990239)
- NR3C1: enables, ISS

steroid sulfotransferase activity (molecular function, GO:0050294)
- SULT1E1: enables, ISS

structural constituent of eye lens (molecular function, GO:0005212)
- CRYZ: enables, IDA PMID:1390943

structural molecule activity (molecular function, GO:0005198)
- ZP3R: enables, NAS PMID:9139729

sulfate adenylyltransferase (ATP) activity (molecular function, GO:0004781)
- PAPSS1: enables, ISS
- Q9JK86: enables, ISS

sulfate:proton symporter activity (molecular function, GO:0008512)
- Slc26a11: enables, EXP PMID:21593449

supercoiled DNA binding (molecular function, GO:0097100)
- H0WAS6: enables, ISS
- HMGB2: enables, ISS

superoxide dismutase activity (molecular function, GO:0004784)
- SOD2: enables, ISS
- SOD1: enables, ISS

tachykinin receptor activity (molecular function, GO:0004995)
- TACR3: enables, TAS PMID:8990205

thiamine phosphate phosphatase activity (molecular function, GO:0042131)
- ACP3: enables, ISS

thiol oxidase activity (molecular function, GO:0016972)
- QSOX1: enables, ISS

trans-2-enoyl-CoA reductase (NADPH) activity (molecular function, GO:0019166)
- CAT: enables, IDA PMID:10811639
- PECR: enables, IDA PMID:10811639

transcription coactivator activity (molecular function, GO:0003713)
- PPARGC1A: enables, ISS

transcription corepressor activity (molecular function, GO:0003714)
- HDAC3 (Histone deacetylase 3): enables, ISS

transforming growth factor beta binding (molecular function, GO:0050431)
- TGFBR1: enables, ISS

transforming growth factor beta receptor activity, type I (molecular function, GO:0005025)
- TGFBR1: enables, ISS

transforming growth factor beta receptor binding (molecular function, GO:0005160)
- TGFB2: enables, ISS

transmembrane receptor protein tyrosine kinase activity (molecular function, GO:0004714)
- INSRR (Insulin receptor-related protein): enables, ISS

transmembrane signaling receptor activity (molecular function, GO:0004888)
- Trpv1: enables, ISS
- TACR3: enables, TAS PMID:1315051

transmembrane transporter binding (molecular function, GO:0044325)
- NEDD4L (E3 ubiquitin-protein ligase NEDD4-like): enables, IPI with UniProtKB:O08703 PMID:21463633

triacylglycerol lipase activity (molecular function, GO:0004806)
- LPL: enables, ISS
- PNLIP: enables, ISS
- PNLIPRP2: enables, EXP PMID:8490016; enables, IDA PMID:8939760
- PLB1: enables, ISS

trimethylamine monooxygenase activity (molecular function, GO:0034899)
- FMO3: enables, ISS

type 1 vasoactive intestinal polypeptide receptor binding (molecular function, GO:0031891)
- VIP: enables, ISS

type I transforming growth factor beta receptor binding (molecular function, GO:0034713)
- TGFB1: enables, ISS

type II transforming growth factor beta receptor binding (molecular function, GO:0005114)
- TGFB2: enables, ISS
- TGFB1: enables, ISS

type III transforming growth factor beta receptor binding (molecular function, GO:0034714)
- TGFB2: enables, ISS
- TGFB1: enables, ISS

ubiquitin protein ligase binding (molecular function, GO:0031625)
- KCNH2: enables, IPI with UniProtKB:H0VCR8 PMID:21463633

vinculin binding (molecular function, GO:0017166)
- ACTN1: enables, ISS

voltage-gated calcium channel activity (molecular function, GO:0005245)
- OPRM1: enables, ISS
- CACNA1C: enables, ISS; enables, IDA PMID:10101289

voltage-gated chloride channel activity (molecular function, GO:0005247)
- CLCN2: enables, ISS
- CLCN3: enables, ISS

voltage-gated potassium channel activity (molecular function, GO:0005249)
- KCNE1: NOT enables, ISS
- KCNH2: enables, ISS
- KCNQ1: enables, ISS

water channel activity (molecular function, GO:0015250)
- MIP: enables, ISS

zinc ion binding (molecular function, GO:0008270)
- DPEP1: enables, ISS
- LTA4H: enables, ISS
- TIMP2 (Metalloproteinase inhibitor 2): enables, ISS
- SOD1: enables, ISS

3'-phosphoadenosine 5'-phosphosulfate biosynthetic process (biological process, GO:0050428)
- PAPSS1: involved in, ISS

ATP biosynthetic process (biological process, GO:0006754)
- TGFB1: involved in, ISS

B cell apoptotic process (biological process, GO:0001783)
- BAX: involved in, ISS

B cell chemotaxis (biological process, GO:0035754)
- GAS6: involved in, ISS

B cell mediated immunity (biological process, GO:0019724)
- CD19: involved in, ISS

B cell proliferation involved in immune response (biological process, GO:0002322)
- CD19: involved in, ISS

B cell receptor signaling pathway (biological process, GO:0050853)
- CD19: involved in, ISS

B-1 B cell differentiation (biological process, GO:0001923)
- CD19: involved in, ISS

BMP signaling pathway (biological process, GO:0030509)
- BMP2: involved in, ISS
- MEGF8: involved in, ISS (results in morphogenesis of ophthalmic nerve)

DNA damage response (biological process, GO:0006974)
- TP53: involved in, ISS
- CCND1: involved in, ISS

DNA geometric change (biological process, GO:0032392)
- H0WAS6: involved in, ISS
- HMGB2: involved in, ISS

DNA topological change (biological process, GO:0006265)
- HMGB2: involved in, ISS

ERK1 and ERK2 cascade (biological process, GO:0070371)
- A3RL34: involved in, ISS

G protein-coupled opioid receptor signaling pathway (biological process, GO:0038003)
- OPRM1: involved in, IDA PMID:8799185

G protein-coupled receptor signaling pathway (biological process, GO:0007186)
- FSHR: involved in, ISS
- HRH1: involved in, ISS
- GNAI1: involved in, ISS
- CCL5 (C-C motif chemokine 5): involved in, ISS
- CGA: involved in, ISS
- FSHB: involved in, ISS
- A3RL34: involved in, ISS
- TACR3: involved in, TAS PMID:8990205

G protein-coupled receptor signaling pathway involved in heart process (biological process, GO:0086103)
- RAMP3: involved in, ISS

G protein-coupled serotonin receptor signaling pathway (biological process, GO:0098664)
- A3RL34: involved in, ISS

G1/S transition of mitotic cell cycle (biological process, GO:0000082)
- CCND1: involved in, ISS

GTP metabolic process (biological process, GO:0046039)
- GNAI3: involved in, ISS

L-ascorbic acid transmembrane transport (biological process, GO:0015882)
- Q8VHR7: involved in, ISS

N-acylethanolamine metabolic process (biological process, GO:0070291)
- NAAA: involved in, ISS

N-acylphosphatidylethanolamine metabolic process (biological process, GO:0070292)
- NAAA: involved in, ISS

N-terminal protein amino acid acetylation (biological process, GO:0006474)
- AANAT: involved in, ISS

P-body assembly (biological process, GO:0033962)
- DDX6: involved in, ISS

Ras protein signal transduction (biological process, GO:0007265)
- NRAS: involved in, ISS

SCF-dependent proteasomal ubiquitin-dependent protein catabolic process (biological process, GO:0031146)
- SKP1: involved in, ISS

T cell differentiation in thymus (biological process, GO:0033077)
- FADD: involved in, ISS

T cell homeostasis (biological process, GO:0043029)
- FADD: involved in, ISS

T cell receptor signaling pathway (biological process, GO:0050852)
- Thy-1: involved in, ISS

absorption of visible light (biological process, GO:0016038)
- OPN1MW: involved in, ISS
- Rho (Rhodopsin): involved in, ISS

acrosome assembly (biological process, GO:0001675)
- ACRBP: involved in, ISS

acrosome reaction (biological process, GO:0007340)
- ZP3R: involved in, NAS PMID:9139729

actin cytoskeleton organization (biological process, GO:0030036)
- INSRR: involved in, ISS

actin filament organization (biological process, GO:0007015)
- RAC1: involved in, ISS

activation of protein kinase B activity (biological process, GO:0032148)
- GAS6: involved in, ISS

activin receptor signaling pathway (biological process, GO:0032924)
- TGFBR1: involved in, ISS

acute-phase response (biological process, GO:0006953)
- AHSG (Alpha-2-HS-glycoprotein): involved in, ISS

adenosine metabolic process (biological process, GO:0046085)
- ACP3: involved in, ISS

adenylate cyclase-activating G protein-coupled receptor signaling pathway (biological process, GO:0007189)
- SCT: involved in, ISS
- TACR2: involved in, ISS
- TACR1: involved in, ISS
- VIP: involved in, ISS
- TACR3: involved in, ISS

adenylate cyclase-activating adrenergic receptor signaling pathway (biological process, GO:0071880)
- ADRB3: involved in, ISS
- Adrb2: involved in, ISS

adenylate cyclase-activating serotonin receptor signaling pathway (biological process, GO:0007192)
- HTR7: involved in, ISS
- HTR4: involved in, ISS

adenylate cyclase-inhibiting G protein-coupled acetylcholine receptor signaling pathway (biological process, GO:0007197)
- OPRM1: involved in, ISS

adenylate cyclase-inhibiting G protein-coupled receptor signaling pathway (biological process, GO:0007193)
- OPRM1: involved in, ISS
- HTR1F: involved in, ISS
- ADRB3: involved in, ISS
- 5HT1E: involved in, ISS
- GNAI3: involved in, ISS
- HTR1D: involved in, ISS
- OPRL1: involved in, ISS
- OXTR: involved in, ISS

adenylate cyclase-inhibiting adrenergic receptor signaling pathway (biological process, GO:0071881)
- Adrb2: involved in, ISS

adenylate cyclase-inhibiting opioid receptor signaling pathway (biological process, GO:0031635)
- OPRK1: involved in, ISS

adenylate cyclase-inhibiting serotonin receptor signaling pathway (biological process, GO:0007198)
- HTR1B: involved in, ISS

adenylate cyclase-modulating G protein-coupled receptor signaling pathway (biological process, GO:0007188)
- PTGER4: involved in, ISS
- GNAI1: involved in, ISS

adherens junction assembly (biological process, GO:0034333)
- RAMP2: involved in, ISS

adult locomotory behavior (biological process, GO:0008344)
- APP: involved in, ISS

amylin receptor signaling pathway (biological process, GO:0097647)
- IAPP: involved in, ISS

amyloid-beta metabolic process (biological process, GO:0050435)
- BACE1: acts upstream of or within, ISS; involved in, ISS

angiogenesis (biological process, GO:0001525)
- RAMP2: involved in, ISS
- Thy-1: involved in, ISS

antibiotic metabolic process (biological process, GO:0016999)
- DPEP1: involved in, ISS

antigen processing and presentation of exogenous peptide antigen via MHC class II (biological process, GO:0019886)
- CTSE: involved in, ISS

antigen receptor-mediated signaling pathway (biological process, GO:0050851)
- CD19: involved in, ISS

apoptotic cell clearance (biological process, GO:0043277)
- GAS6: involved in, ISS

apoptotic mitochondrial changes (biological process, GO:0008637)
- BAX: involved in, ISS

apoptotic process (biological process, GO:0006915)
- FADD: involved in, ISS

apoptotic signaling pathway (biological process, GO:0097190)
- BAX: involved in, ISS

astrocyte activation involved in immune response (biological process, GO:0002265)
- GRN: involved in, ISS

auditory receptor cell stereocilium organization (biological process, GO:0060088)
- SOD1: involved in, ISS

axo-dendritic transport (biological process, GO:0008088)
- APP: involved in, ISS

axon midline choice point recognition (biological process, GO:0016199)
- APP: involved in, ISS

axonogenesis (biological process, GO:0007409)
- APP: involved in, ISS

basement membrane assembly (biological process, GO:0070831)
- RAMP2: involved in, ISS

beta-glucoside catabolic process (biological process, GO:1901805)
- Gba3: involved in, ISS

bicarbonate transport (biological process, GO:0015701)
- CFTR: involved in, ISS

bicellular tight junction assembly (biological process, GO:0070830)
- RAMP2: involved in, ISS

bile acid metabolic process (biological process, GO:0008206)
- UGT2A3 (UDP-glucuronosyltransferase 2A3): involved in, ISS

blood coagulation (biological process, GO:0007596)
- F9: involved in, ISS

brain development (biological process, GO:0007420)
- Q8VHR7: involved in, ISS

branching involved in ureteric bud morphogenesis (biological process, GO:0001658)
- FGF2: involved in, ISS

cGMP biosynthetic process (biological process, GO:0006182)
- NPPA: acts upstream of, ISS

cGMP catabolic process (biological process, GO:0046069)
- PDE2A: involved in, ISS

calcineurin-mediated signaling (biological process, GO:0097720)
- PPP3CB: involved in, ISS

calcium ion homeostasis (biological process, GO:0055074)
- SLC8A1: involved in, IDA (occurs in cardiac muscle cell) PMID:2348872

calcium ion import (biological process, GO:0070509)
- HRH1: acts upstream of or within, IDA PMID:10998353

calcium ion import across plasma membrane (biological process, GO:0098703)
- Trpv1: involved in, ISS

calcium ion transmembrane transport (biological process, GO:0070588)
- Trpv1: involved in, ISS
- SLC8A1: involved in, ISS
- CACNA1C: involved in, ISS

calcium ion transmembrane transport via high voltage-gated calcium channel (biological process, GO:0061577)
- CACNA1C: involved in, ISS

calcium ion transport (biological process, GO:0006816)
- RAMP2: involved in, ISS
- SLC8A1: involved in, IDA (occurs in cardiac muscle cell) PMID:2348872

calcium ion transport into cytosol (biological process, GO:0060402)
- CACNA1C: involved in, ISS

calcium-mediated signaling (biological process, GO:0019722)
- A3RL34: involved in, ISS

cardiac conduction (biological process, GO:0061337)
- CACNA1C: involved in, ISS

cardiac epithelial to mesenchymal transition (biological process, GO:0060317)
- TGFB2: involved in, ISS
- BMP2: involved in, ISS
- TGFBR1: involved in, ISS

cardiac muscle cell proliferation (biological process, GO:0060038)
- TGFB2: involved in, ISS

cardiac muscle hypertrophy (biological process, GO:0003300)
- A3RL34: involved in, ISS

cardioblast differentiation (biological process, GO:0010002)
- TGFB2: involved in, ISS

cardiocyte differentiation (biological process, GO:0035051)
- BMP2: involved in, ISS

caveola assembly (biological process, GO:0070836)
- ILK: involved in, ISS

cell adhesion mediated by integrin (biological process, GO:0033627)
- ITGB6: involved in, ISS

cell division (biological process, GO:0051301)
- GNAI2: involved in, ISS
- GNAI3: involved in, ISS
- GNAI1: involved in, ISS

cell migration (biological process, GO:0016477)
- TGFB2: involved in, ISS

cell morphogenesis (biological process, GO:0000902)
- TGFB2: involved in, ISS

cell motility (biological process, GO:0048870)
- RAC1: involved in, ISS

cell surface receptor signaling pathway (biological process, GO:0007166)
- TACR3: involved in, TAS PMID:1315051

cell-cell adhesion (biological process, GO:0098609)
- Thy-1: involved in, ISS

cell-cell junction assembly (biological process, GO:0007043)
- FLCN: involved in, ISS
- PKP4: involved in, ISS

cell-cell junction organization (biological process, GO:0045216)
- TGFB2: involved in, ISS
- TGFB1: involved in, ISS

cellular response to ATP (biological process, GO:0071318)
- Trpv1: involved in, ISS
- P2RY1: involved in, IMP PMID:18048695

cellular response to acidic pH (biological process, GO:0071468)
- Trpv1: involved in, ISS

cellular response to alkaline pH (biological process, GO:0071469)
- INSRR: involved in, ISS

cellular response to alkaloid (biological process, GO:0071312)
- Trpv1: involved in, ISS
- HTR1B: involved in, ISS

cellular response to cAMP (biological process, GO:0071320)
- AANAT: involved in, ISS
- CFTR: involved in, ISS

cellular response to cGMP (biological process, GO:0071321)
- PDE2A: involved in, ISS

cellular response to estradiol stimulus (biological process, GO:0071392)
- RAMP3: involved in, ISS

cellular response to follicle-stimulating hormone stimulus (biological process, GO:0071372)
- FSHR: involved in, ISS

cellular response to forskolin (biological process, GO:1904322)
- CFTR: involved in, ISS
- GNAI1: involved in, ISS

cellular response to glucocorticoid stimulus (biological process, GO:0071385)
- NR3C1: involved in, ISS

cellular response to glucose stimulus (biological process, GO:0071333)
- GAS6: involved in, ISS

cellular response to granulocyte macrophage colony-stimulating factor stimulus (biological process, GO:0097011)
- PDE2A: involved in, ISS

cellular response to heat (biological process, GO:0034605)
- Trpv1: involved in, ISS
- IL1A: involved in, ISS

cellular response to histamine (biological process, GO:0071420)
- HRH1: acts upstream of or within, IDA PMID:10998353; involved in, IDA PMID:10493819

cellular response to interferon-alpha (biological process, GO:0035457)
- GAS6: involved in, ISS

cellular response to low-density lipoprotein particle stimulus (biological process, GO:0071404)
- FCER1G (High affinity immunoglobulin epsilon receptor subunit gamma): involved in, ISS

cellular response to macrophage colony-stimulating factor stimulus (biological process, GO:0036006)
- PDE2A: involved in, ISS

cellular response to oxidative stress (biological process, GO:0034599)
- NQO1: involved in, ISS
- PPARGC1A: involved in, ISS
- SOD2: involved in, ISS

cellular response to purine-containing compound (biological process, GO:0071415)
- P2RY1: involved in, ISS

cellular response to steroid hormone stimulus (biological process, GO:0071383)
- NR3C1: involved in, ISS

cellular response to transforming growth factor beta stimulus (biological process, GO:0071560)
- TGFB1: involved in, ISS

cellular response to vascular endothelial growth factor stimulus (biological process, GO:0035924)
- RAMP2: involved in, ISS

cellular response to vitamin K (biological process, GO:0071307)
- GAS6: involved in, ISS

cellular response to xenobiotic stimulus (biological process, GO:0071466)
- GAS6: involved in, ISS
- HTR1B: involved in, ISS

cellular senescence (biological process, GO:0090398)
- TP53: involved in, ISS

ceramide metabolic process (biological process, GO:0006672)
- PLPP1: involved in, ISS

chemokine-mediated signaling pathway (biological process, GO:0070098)
- CCL5: involved in, ISS

chloride transmembrane transport (biological process, GO:1902476)
- CFTR: involved in, ISS
- KCNK1: involved in, ISS

cholesterol biosynthetic process (biological process, GO:0006695)
- EBP: involved in, ISS

cholesterol efflux (biological process, GO:0033344)
- APOE: involved in, ISS

choline transport (biological process, GO:0015871)
- SLC44A2: involved in, ISS

chondrocyte development (biological process, GO:0002063)
- BMPR1B (Serine/threonine-protein kinase receptor): involved in, ISS

chondrocyte differentiation (biological process, GO:0002062)
- TGFB1: involved in, ISS

chylomicron remnant clearance (biological process, GO:0034382)
- APOE: involved in, ISS

chylomicron remodeling (biological process, GO:0034371)
- LPL: involved in, ISS

cilium assembly (biological process, GO:0060271)
- TEKT3: involved in, ISS (results in morphogenesis of sperm flagellum)

circadian behavior (biological process, GO:0048512)
- TP53: involved in, ISS

circadian regulation of gene expression (biological process, GO:0032922)
- PPARA: involved in, ISS

circadian rhythm (biological process, GO:0007623)
- AANAT: involved in, ISS

cognition (biological process, GO:0050890)
- APP: acts upstream of or within, ISS

collagen fibril organization (biological process, GO:0030199)
- TGFB2: involved in, ISS

collateral sprouting in absence of injury (biological process, GO:0048669)
- APP: involved in, ISS

complement activation (biological process, GO:0006956)
- C4: involved in, ISS

complement activation, GZMK pathway (biological process, GO:0160257)
- C3: involved in, ISS
- C4: involved in, ISS

complement activation, alternative pathway (biological process, GO:0006957)
- C3: involved in, ISS

complement activation, classical pathway (biological process, GO:0006958)
- C3: involved in, ISS
- C4: involved in, ISS

complement activation, lectin pathway (biological process, GO:0001867)
- C3: involved in, ISS
- C4: involved in, ISS

cornification (biological process, GO:0070268)
- TGM3: involved in, IDA PMID:9722562
- TGM2: involved in, IDA PMID:9722562

cyclooxygenase pathway (biological process, GO:0019371)
- PTGS2: involved in, ISS

cytoplasmic microtubule organization (biological process, GO:0031122)
- CRIPT: involved in, ISS

cytoplasmic stress granule assembly (biological process, GO:0034063)
- CSDE1: involved in, ISS

cytoskeleton organization (biological process, GO:0007010)
- Thy-1: involved in, ISS

defense response to Gram-negative bacterium (biological process, GO:0050829)
- HMGB2: involved in, ISS

defense response to Gram-positive bacterium (biological process, GO:0050830)
- PLA2G2A: involved in, ISS
- HMGB2: involved in, ISS

defense response to bacterium (biological process, GO:0042742)
- NOS2: involved in, ISS

dehydroascorbic acid transport (biological process, GO:0070837)
- Q8VHR7: involved in, ISS

dendrite development (biological process, GO:0016358)
- APP: involved in, ISS

determination of digestive tract left/right asymmetry (biological process, GO:0071907)
- MEGF8: involved in, ISS

determination of heart left/right asymmetry (biological process, GO:0061371)
- MEGF8: involved in, ISS

diet induced thermogenesis (biological process, GO:0002024)
- SCT: involved in, ISS

digestion (biological process, GO:0007586)
- DAO: involved in, ISS

dopamine biosynthetic process (biological process, GO:0042416)
- DAO: involved in, ISS

ductus arteriosus closure (biological process, GO:0097070)
- HPGD: involved in, ISS

embryo implantation (biological process, GO:0007566)
- SOD1: involved in, ISS

embryonic digestive tract development (biological process, GO:0048566)
- TGFB2: involved in, ISS

embryonic heart tube left/right pattern formation (biological process, GO:0060971)
- MEGF8: involved in, ISS

embryonic heart tube morphogenesis (biological process, GO:0003143)
- MEGF8: involved in, ISS

embryonic limb morphogenesis (biological process, GO:0030326)
- MEGF8: involved in, ISS

embryonic morphogenesis (biological process, GO:0048598)
- A3RL34: involved in, ISS

embryonic placenta development (biological process, GO:0001892)
- IGF2: involved in, ISS

embryonic placenta morphogenesis (biological process, GO:0060669)
- IGF2: involved in, ISS

embryonic skeletal system morphogenesis (biological process, GO:0048704)
- MEGF8: involved in, ISS

endochondral bone morphogenesis (biological process, GO:0060350)
- BMPR1B: involved in, ISS

endocytosis (biological process, GO:0006897)
- APP: involved in, ISS

endothelial cell activation (biological process, GO:0042118)
- TGFBR1: involved in, ISS

endothelin receptor signaling pathway (biological process, GO:0086100)
- EDN1 (Endothelin-1): involved in, ISS

energy homeostasis (biological process, GO:0097009)
- FLCN: involved in, ISS
- PPARGC1A: involved in, ISS

entrainment of circadian clock by photoperiod (biological process, GO:0043153)
- TP53: involved in, ISS

epithelial cell differentiation (biological process, GO:0030855)
- TGFB2: acts upstream of, ISS

epithelial to mesenchymal transition (biological process, GO:0001837)
- TGFB2: involved in, ISS
- BMP2: involved in, ISS
- TGFB1: involved in, ISS

establishment or maintenance of transmembrane electrochemical gradient (biological process, GO:0010248)
- BAX: involved in, ISS

estrogen metabolic process (biological process, GO:0008210)
- CYP1A2: involved in, ISS
- CYP1A1: involved in, ISS
- SULT1E1: involved in, ISS

ethanolamine transport (biological process, GO:0034229)
- SLC44A2: involved in, ISS

ether lipid biosynthetic process (biological process, GO:0008611)
- AGPS: involved in, IDA PMID:23112191

extracellular matrix assembly (biological process, GO:0085029)
- TGFB1: involved in, ISS
- GAS6: involved in, ISS

extracellular matrix organization (biological process, GO:0030198)
- APP: involved in, ISS

extrinsic apoptotic signaling pathway (biological process, GO:0097191)
- TGFB2: involved in, ISS
- TGFB1: involved in, ISS
- MLLT11 (Protein AF1q): involved in, ISS

eye development (biological process, GO:0001654)
- TGFB2: involved in, ISS

fasciculation of sensory neuron axon (biological process, GO:0097155)
- MEGF8: involved in, ISS (occurs in ophthalmic vein)

fatty acid beta-oxidation (biological process, GO:0006635)
- EHHADH: involved in, ISS

fatty acid metabolic process (biological process, GO:0006631)
- LPL: involved in, ISS
- NAAA: involved in, ISS

fatty acid oxidation (biological process, GO:0019395)
- ACOX1: involved in, ISS

female pregnancy (biological process, GO:0007565)
- HPGD: involved in, ISS
- NPPA: involved in, ISS

fertilization (biological process, GO:0009566)
- ACRBP: involved in, ISS

fetal process involved in parturition (biological process, GO:0060138)
- OXTR: involved in, ISS

flagellated sperm motility (biological process, GO:0030317)
- TEKT3: involved in, ISS

focal adhesion assembly (biological process, GO:0048041)
- Thy-1: involved in, ISS

follicle-stimulating hormone signaling pathway (biological process, GO:0042699)
- FSHR: involved in, ISS

fusion of virus membrane with host plasma membrane (biological process, GO:0019064)
- GAS6: involved in, ISS in interaction with taxon 10245

galactolipid catabolic process (biological process, GO:0019376)
- PNLIPRP2: involved in, IDA PMID:20083229; involved in, ISS

galactosylceramide catabolic process (biological process, GO:0006683)
- Gba3: involved in, ISS

generation of precursor metabolites and energy (biological process, GO:0006091)
- ACOX1: involved in, ISS

glial cell migration (biological process, GO:0008347)
- TGFB2: involved in, ISS

glucose homeostasis (biological process, GO:0042593)
- GCG: involved in, ISS
- MBD5 (Methyl-CpG-binding domain protein 5): involved in, ISS

glucose metabolic process (biological process, GO:0006006)
- DCXR: involved in, IDA PMID:11882650
- APOD: involved in, ISS

glucosylceramide catabolic process (biological process, GO:0006680)
- Gba3: involved in, ISS

glutamate secretion (biological process, GO:0014047)
- KCNK1: involved in, ISS

glutathione derivative biosynthetic process (biological process, GO:1901687)
- GSTM1: involved in, ISS

glutathione metabolic process (biological process, GO:0006749)
- P81706: involved in, ISS
- SOD1: involved in, ISS

hair follicle development (biological process, GO:0001942)
- TGFB2: involved in, ISS

heart contraction (biological process, GO:0060047)
- SOD1: involved in, ISS

heart development (biological process, GO:0007507)
- TGFB2: involved in, ISS
- RAMP2: involved in, ISS
- BMP2: involved in, ISS
- TGFBR1: involved in, ISS

heart induction (biological process, GO:0003129)
- BMP2: involved in, ISS

heart morphogenesis (biological process, GO:0003007)
- TGFB2: involved in, ISS
- A3RL34: involved in, ISS

Organism: Cavia porcellus
